primary ciliary dyskinesia 11
Rattus norvegicus, Alliance of Genome Resources disease annotations

A primary ciliary dyskinesia that is characterized by reduced exercise tolerance, chronic wet cough, recurrent respiratory infections, bronchiectasis, nasal symptoms, ear obstruction with consequent hearing problems, low weight, and short stature, and has material basis in homozygous or compound heterozygous mutation in the RSPH4A gene on chromosome 6q22.

Identifier: DOID:0110602
Synonyms: CILD11; primary ciliary dyskinesia 11, without situs inversus
Parent terms: is a primary ciliary dyskinesia
Evidence codes: IEA electronic annotation

Associated genes (1):
- Rsph4a (radial spoke head component 4A): implicated via orthology, IEA based on RSPH4A (Hsa)
